# WAY-181187

Organism: Homo sapiens
Source: DSigDB
Evidence: Therapeutic Target Database

Inhibitor (4):
HTR2B HTR2C HTR6 HTR7
